CAPSAICIN
Homo sapiens, Enrichr library DGIdb Drug Targets 2024

Set type: protein targets of a drug or compound
Resource: https://dgidb.org/

Genes (14):
- ABCB1 (ATP binding cassette subfamily B member 1)
- BDNF (brain derived neurotrophic factor)
- CYP1A2 (cytochrome P450 family 1 subfamily A member 2)
- CYP3A4 (cytochrome P450 family 3 subfamily A member 4)
- EPOR (erythropoietin receptor)
- GFAP (glial fibrillary acidic protein)
- LIF (LIF interleukin 6 family cytokine)
- NFE2L2 (NFE2 like bZIP transcription factor 2)
- NT5E (5'-nucleotidase ecto)
- NTF3 (neurotrophin 3)
- PCNA (proliferating cell nuclear antigen)
- RNASEH2A (ribonuclease H2 subunit A)
- SCG5 (secretogranin V)
- TRPV1 (transient receptor potential cation channel subfamily V member 1)
